Organism: Rattus norvegicus
Source: miEAA, GO Annotations indirect mature

microRNAs (2):
rno-miR-21-3p, rno-miR-433-3p

microRNA set: positive regulation of steroid biosynthetic process (GO:0010893)
